Organism: Homo sapiens
Source: Harmonizome dataset HMDB Metabolites of Enzymes
Set type: metabolite
Association: protein-metabolite associations by manual literature curation
Measurement: association by literature curation

Genes (34):
P4HB CEL LPL APOA4 CETP CPT1A CES1 PNPLA3 APOA5 PNPLA4 SLC27A1 MOGAT3 LIPG LIPA PNLIPRP2 APOB MGLL CPT2 LIPE APOC3 LIPC MOGAT1 MOGAT2 PLB1 APOE
DGAT2 CPT1B CD36 PNLIPRP1 DGAT1 LIPF MTTP PNLIP APOA1

Gene list: TG(20:2n6/18:0/20:3n6)
Link: http://www.hmdb.ca/metabolites/HMDB53304
